Small Cell Carcinoma Of Prostate
Homo sapiens, Harmonizome dataset DisGeNET Gene-Disease Associations

Link: https://www.disgenet.org/browser/0/1/0/C1300585
Set type: disease
Association: gene-disease associations curated from genetic association studies
Measurement: genetic association by data aggregation from genome-wide association and other genetic association studies

Genes (8):
DUSP1 TMPRSS2 POMC ALK LIPE ERG AR INSM1
